# YIPF4

Organism: Homo sapiens
Source: Enrichr library BioPlex 2017
Set type: proteins that physically interact with the named protein or belong to its complex
Resource: http://bioplex.hms.harvard.edu/

Genes (16):
PTGIR, GPR52, PTGFR, SLC22A9, KCNA5, CHRM3, RETREG3, IPPK, SPPL2B, VIPR2, SLC7A1, TMEM63A, YIPF3, SLC17A2, CHRM4, FSHR
